Disease: P2RY12-related platelet disorder, autosomal dominant
Species: Homo sapiens
Database: GenCC gene-disease validity submissions
Identifier: MONDO:1060234

Genes (1):
- P2RY12 (purinergic receptor P2Y12): moderate (autosomal dominant, ClinGen) PMID:11196645 PMID:16236484
